Organism: Homo sapiens
Source: KEA3, ARCHS4.coexp library
Content: genes co-expressed with the kinase across public RNA-seq samples

Co-expressed genes (300):
AARS2, ABCA3, ABR, ABTB3, ACHE, ADAM15, ADAM22, ADAR, ADCYAP1R1, ADGRL1, ALYREF, AMOTL1, ANKRD13B, ANKRD34A, APH1A, APLP1, ARHGDIA, ARHGEF11, ARL6, ARL8A, ARVCF, ASPHD1, ASS1, ATCAY, ATP1A1,
ATP1A3, ATP2B3, ATP2B4, ATP8B2, B4GALNT1, BEGAIN, CACNG4, CAMSAP2, CCDC121, CCDC3, CCND1, CCT3, CD276, CDC25B, CDH24, CDK5R2, CELF3, CEP44, CERK, CHRNA3, CHRNA9, CHRNB2, CLIP4, CNGB1, CNTFR,
CNTN2, CNTNAP1, COL22A1, COPA, CRACD, CTNNA2, DCAF7, DDC, DDR2, DOC2B, DPYSL4, DQX1, DUSP4, E2F1, EEF1A2, ELAVL3, ELAVL4, EML5, ENSA, ENTREP3, ERF, EXOC7, FAM131B, FAM163A, FAM167A,
FAM168A, FAM20B, FAM222A, FBLL1, FEV, FNDC4, FOXK2, FOXRED2, FSCN1, GAL, GALNT14, GALNT9, GATAD2B, GDI1, GFRA2, GJA3, GNAO1, GNG4, GPN1, GPRIN1, GPSM1, GRIK3, GRIK5, GRIP2, GTF3C2,
H1-0, H1-10, HAND2, HCN2, HDGF, HMX1, HOXD10, HOXD11, HR, HS1BP3, IFI16, IFT172, IGFBPL1, IGSF9B, ILF2, INSRR, IPO9, IQGAP3, ISLR, JPH4, KCNG1, KCNH2, KCNQ2, KIAA1549, KIF1A,
KIF26A, KIF26B, KLHDC8A, KLHL13, L1CAM, LBH, LCLAT1, LGALS3BP, LHFPL4, LRFN4, LRRC55, LZTS1, MAB21L1, MACROH2A2, MAPK8IP1, MARCHF11, MARCHF4, MAZ, MCHR1, MCRIP1, MEF2D, MEIS3, METTL13, MGAT5, MGAT5B,
MLLT11, MMP15, MMP24, MPZL1, MRPL33, MTCL3, MTCO1P12, MXRA7, MYCN, MYRIP, NAB2, NACAD, NAXE, NCR3LG1, NCS1, NEURL1B, NFKBIE, NMNAT2, NPR1, NRBP1, NRSN2, NSG2, NT5DC2, NTRK1, NUCKS1,
ODAM, OGDHL, OLFM1, PANK3, PCBP3, PCBP4, PCDHAC1, PCDHAC2, PCDHB14, PDXP, PHF21B, PHOX2A, PHOX2B, PIK3R2, PIP5K1A, PIRT, PITX1, PLEKHA6, PLEKHG4, PLXNA2, PLXNA4, PODXL2, POGK, PPM1G, PPP1R13B,
PRCC, PRCD, PRPH, PRSS12, PTMS, PYCR1, PYGO2, RALGDS, RAMP1, RBFOX2, RCOR2, REPIN1, RET, RFX5, RGS4, RIMS3, RIMS4, RNF112, RNF144A, RNF157, RNF187, ROR2, RPS6KC1, RSPO4, RTL6,
RUSC1, SAMD1, SARM1, SCAMP5, SCARF2, SCN3B, SETDB1, SEZ6L2, SH3BP5L, SHD, SHISA3, SLC10A4, SLC12A8, SLC18A3, SLC4A1AP, SLC4A2, SLC7A14, SLC8A3, SLIT3, SMARCA4, SMG5, SNX17, SORCS1, SOX12, SPATS1,
SPSB4, SREBF2, SSTR2, STMN3, STRA6, STX1A, SUPT7L, SV2A, SYN2, SYNGR4, SYT11, TBX3, TBX5, TENM4, TH, THBS3, TLCD3B, TLX2, TMEM108, TMEM132A, TMEM132E, TMEM151B, TMEM179, TMOD1, TNPO2,
TOMM20, TPBGL, TRIB2, TRIM67, TRIO, TSPAN18, TTBK1, TTC9B, UBAP2L, UBQLN4, UCK2, UNC5A, UNC5B, UNC5C, VARS1, VGF, VGLL4, WDR82, WNT6, YPEL5, ZBTB12, ZC3H7B, ZNF358, ZNF496, ZNF512

Kinase: ALK (ALK receptor tyrosine kinase)
